Organism: Homo sapiens
Source: ChEA3 tissue library, prostate
Content: genes co-expressed with the factor in samples of this tissue

Co-expressed genes (300):
SLC24A1, DAAM1, KMT2A, MYO9A, NFIA, UBAP1L, CLMN, RORA, MACF1, DMAC2L, NEK5, NPIPB4, AKAP13, CHD9, ASH1L, IGSF6, NRDE2, SLC60A2, ZFP14, PCSK7, CLEC16A, AGO3, MLH3, BAZ2B, KDM5A,
MINDY2, CRYBB2P1, FBXL20, HERC2P5, N4BP2L2, TSHZ2, NLRC3, RIC3, HERC2P8, ZNF562, PPP1R12B, CATSPER2, ZNF557, TRMT10B, SMG1, FMNL3, AC141586.5, IKZF3, RYR3, PLEKHA5, NHSL2, STARD9, RRN3P3, REV3L, RRP8,
PBX1, ABCC9, PLA2G4C, VPS53, SMAD2, GTF2IRD2, CHD2, ZNF611, SNX29, ATAD2B, FAM47E, ARID5B, LRRC49, RP11-347C12.1, ANKRD12, GPM6B, MDM4, CLEC2D, NRIP2, SYT15, MPV17L, POU2F1, ZNF506, DCUN1D3, SCAND2P,
TMEM106A, MRTFB, LRP6, PTCHD1, ZNF292, GPR155, NOTCH2NLA, ARL17B, CSPG4P12, BRD10, ZBTB20, AP4S1, ATXN3, LRRC37A3, RPL32P3, ZNF791, TOGARAM1, MAML2, MBD5, HYPK, ATP6V0A2, CREBBP, ZNF674, LRRFIP1, CFLAR,
ZNF333, FARP1, GPR183, BEST1, CCDC32, ZNF280D, BPTF, SBF2, PCF11, ARID1B, MTMR10, ATXN1, ZNF483, TVP23C, RSKR, FOXO1, EPC1, TNRC6B, ETFBKMT, PHYKPL, TRIM38, REL, ZNF814, HIF1AN, SORBS1,
RASGRP1, SREK1, SNX1, SLC2A11, CGNL1, PGR, ZNF788P, GPATCH2L, ENOSF1, TRIM13, ACAP1, ARID4A, TCF4, SLC25A16, RUFY3, CENATAC, NIBAN3, ZNF793, KANSL1, LPP, DAPK2, RAD51D, ABCA6, MED28, ESR2,
VMP1, ZNF891, LRCH3, ZNF609, ZNF37A, TYW5, ANKS4B, PPP1R3E, KIR3DX1, TPM1, SNX29P2, ZFP82, SMG1P1, RP11-551L14.4, GABPB2, ZNF268, CDKL5, IQCN, SMG1P3, PLXDC2, CIITA, CACNA1C, RILPL1, SHPRH, ATF7IP,
ZNF70, LRRC57, PIEZO2, SLC68A2P, EP400P1, ATXN2, HOOK3, TET2, HELB, PTGES3L, YAF2, DIP2C-AS1, RFFL, ZDHHC15, ARIH1, TACC1, RSRC2, CACNA1A, TRMT9B, RC3H1, MARF1, ACOT11, RUFY2, ZNF382, FAM221A,
FAM186A, RP11-274B21.1, TNRC6C, TRIM44, GPR18, ZNF713, CERS5, SETBP1, SYTL4, LTO1, DENND4A, XRRA1, AHI1, ZBTB25, PPP1R12A, CARD8, SYT17, ZNF570, MS4A2, MTO1, ANKRD36, PARD3B, NEDD4, POC1B, HINFP,
FAM227A, SYNE1, ZNF766, ZNF470, ZEB1, HIF3A, VPS13D, BBIP1, ZNF546, ZNF106, AC092881.1, SCAF11, MAGI2, PHC3, TCP11L2, RP11-124L9.2, CCDC125, ANKRD44, INO80D, KCNRG, MLYCD, HERC1, SIK2, TNRC6A, ABCA8,
TCF7L2, SVIL, C2orf81, KATNAL2, CC2D2A, ETF1P2, VPS13C, LDLRAD4, RP11-437B10.1, ZNF554, ZNF431, NHLRC2, ZNF785, ZNF667, INTS6, ERC1, RP11-15J10.8, SLC27A5, ZSCAN5A, ALG11, INSYN2A, CRTC3, RASGEF1B, CNKSR3, CPEB3,
WDR73, AC073333.1, SYNE2, TACC2, PARP11, ICA1L, ZNF8, GALC, GOLGA2P5, ZMAT1, ZNF200, ZNF26, PZP, SPRYD4, WTIP, C5AR1, ZNF430, SLC2A3, OPHN1, ABRAXAS1, LRCH1, KRABD5, MMP19, ASPA, GALNT16

Transcription factor: ZNF641 (zinc finger protein 641)
